ZAR1 (Homo sapiens): relations recorded in curated interaction databases

ZAR1 interacts with DYNLL2 (IntAct/BioGRID) [PMID 32296183].